microRNA set: germinal center B cell differentiation (GO:0002314)
Species: Homo sapiens
Database: miEAA, GO Annotations indirect mature

microRNAs (37):
hsa-let-7a-5p hsa-let-7c-5p hsa-let-7f-5p hsa-miR-1-3p hsa-miR-106a-5p hsa-miR-107 hsa-miR-122-5p hsa-miR-124-3p hsa-miR-125a-3p hsa-miR-128-3p hsa-miR-136-5p hsa-miR-142-3p hsa-miR-146a-5p hsa-miR-146b-5p hsa-miR-149-5p hsa-miR-155-5p hsa-miR-15a-5p hsa-miR-15b-5p hsa-miR-16-5p hsa-miR-183-5p hsa-miR-195-5p hsa-miR-200b-3p hsa-miR-200c-3p hsa-miR-203a-3p hsa-miR-210-3p
hsa-miR-223-3p hsa-miR-26a-5p hsa-miR-335-5p hsa-miR-3613-3p hsa-miR-365a-3p hsa-miR-429 hsa-miR-4474-5p hsa-miR-451a hsa-miR-4635 hsa-miR-5585-3p hsa-miR-9-5p hsa-miR-98-5p
